GO term: methyltransferase activity
Species: Escherichia coli K-12
Database: Gene Ontology annotations
Description: Catalysis of the transfer of a methyl group to an acceptor molecule.
Identifier: GO:0008168
Parent terms: is a transferase activity, transferring one-carbon groups
Child terms with annotated genes: C-methyltransferase activity (9); N-methyltransferase activity (18); O-methyltransferase activity (8); S-methyltransferase activity (5); RNA methyltransferase activity (35); protein methyltransferase activity (7); S-adenosylmethionine-dependent methyltransferase activity (51); DNA-methyltransferase activity (5); 5,10-methylenetetrahydrofolate-dependent methyltransferase activity (1); demethylmenaquinone methyltransferase activity (1); malonyl-CoA methyltransferase activity (1); 2-polyprenyl-6-hydroxyphenol methylase activity (1)
Aspect: molecular function
Evidence codes: IBA biological aspect of ancestor; IEA electronic annotation

Genes annotated directly (4):
- bioC (malonyl-acyl carrier protein methyltransferase): enables, IBA; IEA
- cmoM (tRNA cmo(5)U34 methyltransferase): enables, IEA; IBA
- rlmA (23S rRNA m(1)G745 methyltransferase): enables, IEA; IBA
- yafE (putative S-adenosylmethionine-dependent methyltransferase): enables, IBA; IEA

Genes annotated directly: enables, IEA (32):
ada, cysG, dam, dcm, hsdM, mmuM, mnmC, prmB, prmC, rlmB, rlmE, rlmF, rlmG, rlmH, rlmI, rlmJ, rlmL, rlmM, rsmB, rsmC, rsmD, rsmE, rsmF, rsmH, rsmI,
trmH, trmL, ubiE, yafS, yfiC, yfiF, yhdJ

Genes annotated directly: enables, IBA (5):
cmoA cmoB tehB ubiG yjhP

Further genes annotated to more specific terms (22):
- cheR (chemotaxis protein methyltransferase)
- trmB (tRNA m(7)G46 methyltransferase)
- cfa (cyclopropane fatty acyl phospholipid synthase)
- metE (cobalamin-independent homocysteine transmethylase)
- rlmN (23S rRNA m(2)A2503 methyltransferase/tRNA m(2)A37 methyltransferase)
- pcm (protein-L-isoaspartate O-methyltransferase)
- thyA (thymidylate synthase)
- ogt (methylated-DNA--)
- trmJ (tRNA Cm32/Um32 methyltransferase)
- rsmA (16S rRNA (A(1518)/A(1519))-N(6)-dimethyltransferase)
- trmA (tRNA m(5)U54 methyltransferase)
- yjtD (putative tRNA/rRNA methyltransferase YjtD)
- rlmD (23S rRNA m(5)U1939 methyltransferase)
- metH (cobalamin-dependent methionine synthase)
- tam (trans-aconitate 2-methyltransferase)
- rsmJ (16S rRNA m(2)G1516 methyltransferase)
- trmD (tRNA m(1)G37 methyltransferase)
- rsmG (16S rRNA m(7)G527 methyltransferase)
- trmO (tRNA m(6)t(6)A37 methyltransferase)
- rlmC (23S rRNA m(5)U747 methyltransferase)
- prmA (ribosomal protein L11 methyltransferase)
- yfdM (putative methyltransferase YfdM)
